DARPP-32 events
Rattus norvegicus, Reactome, Enrichment Map gene sets

Identifier: 10184283
Note: members projected from human orthologs

Genes (18):
Cdk5, Pde4a, Pde4b, Pde4c, Pde4d, Ppp1ca, Ppp1r1b, Ppp2ca, Ppp2cb, Ppp2r1a, Ppp2r1b, Ppp2r5d, Prkaca, Prkacb, Prkar1a, Prkar1b, Prkar2a, Prkar2b
